# Prostate - Smooth muscle cells (cell type enriched in tissue)

Organism: Homo sapiens
Source: Human Protein Atlas

Genes (716):
AAMDC, ABCD1, ABHD4, ABRA, ACAT1, ACO1, ACOT1, ACOT2, ACOT9, ACTA2, ACTB, ACTC1, ACTG2, ACTN1, ACTN2, ACTN4, ACTR1A, ADAM19, ADAMTS8, ADD1, ADH5, ADPRHL1, ADRA1A, ADRA1D, AHNAK2,
AJM1, AKAP19, AKT3, AKTIP, ALDH1B1, ALKBH5, AMIGO2, AMOTL2, ANAPC15, ANKRD27, ANKRD34A, ANXA6, AOC3, AP2M1, APBB1, APCDD1L, APOB, ARHGAP1, ARHGAP10, ARHGAP24, ARHGEF10L, ARHGEF25, ARHGEF39, ARMC1, ARMC9,
ART3, ASB2, ASB5, ATL2, ATL3, ATP1A2, ATP2B4, ATP5MK, ATP5PF, ATP8B2, AVEN, B4GALNT1, B4GALT2, BAG2, BCHE, BCL2L2, BCL7B, BDNF, BHMT, BHMT2, BIN1, BLVRA, BMPR1A, BNC2, BPNT2,
C12orf75, C1orf198, C22orf23, C22orf39, C3orf70, C4orf54, C8orf88, CA9, CACNA1C, CACNA1H, CACNA2D3, CACNB2, CALD1, CALM1, CALM2, CALU, CAMK2D, CAMK2G, CAP2, CAPZA2, CAPZB, CASC3, CASQ1, CASQ2, CASTOR2,
CAV1, CAVIN1, CBX6, CCBE1, CCDC107, CCDC136, CCDC69, CCDC91, CCDC9B, CCN5, CCNE1, CCSER2, CDC37L1, CDC42BPA, CDC42EP3, CDH2, CDK8, CDKN2C, CDR2, CDS2, CEND1, CENPW, CFL2, CHCHD3, CHD5,
CHN2, CHRDL1, CHRDL2, CIART, CIDEC, CIPC, CISD1, CKMT2, CLIC4, CLIP1, CLTB, CLU, CNN1, COL12A1, COL21A1, COL4A1, COL4A2, COPS6, CORO1C, COX11, COX14, COX20, COX6C, COX7A1, COXFA4,
CPEB2, CPXM2, CRYAB, CSDC2, CSPG4, CSRP1, CST5, CTIF, CTNNBL1, CTPS1, CTXN1, CUL1, DAAM1, DACT3, DAG1, DAPK3, DBN1, DBNDD2, DCBLD2, DCHS2, DENND2B, DES, DGKG, DHX35, DIPK1A,
DIRAS1, DLGAP4, DMD, DMPK, DMWD, DNAAF9, DNAJB5, DNAJB6, DNAJC15, DOCK3, DPYSL3, DRAP1, DSTN, DTNA, DTNBP1, DUSP3, DUSP8, DYRK4, EDNRA, EEF2K, EFHC2, EHBP1L1, EHD2, EID3, EML1,
ENAH, ENPP4, EOGT, EPCIP, EPHA6, EPM2A, EPPK1, ERC1, ESYT1, ESYT2, EXTL3, EYA1, EYA4, FABP3, FAM124A, FAM131A, FAM149A, FAM168B, FAM178B, FAM50B, FAT3, FAXC, FBXL22, FBXO30, FERMT2,
FGF18, FHL1, FHOD3, FILIP1, FLNA, FLNC, FMN2, FN1, FNBP1, FOXP2, FRY, FST, FYCO1, GAL3ST3, GALNT17, GAPDH, GATM, GCOM1, GDF5, GID4, GJC1, GNA11, GNAI1, GNAL, GNAZ,
GPC4, GPI, GPLD1, GPR135, GPR155, GPR161, GPR17, GPR26, GSDME, GUCY1B1, GYG1, H2AZ1, HACD1, HAGH, HAPLN2, HCFC2, HDAC4, HDAC9, HDDC2, HECTD2, HIF3A, HMCN2, HOGA1, HPD, HRCT1,
HS1BP3, HSPA2, HSPB1, HSPB3, HSPB7, HSPB8, HSPG2, IFFO2, IGFBPL1, IGSF9B, IL17B, IL17RD, ILDR2, ILK, INAFM2, INMT, INPP5A, IP6K3, IQCJ-SCHIP1, IRAG1, ITGA1, ITGA5, ITGA7, ITGA8, ITGA9,
ITGB1BP2, ITGB3, ITIH5, ITPK1, ITPR1, JPH2, JPH4, KANK1, KANK2, KBTBD12, KCNB1, KCNE4, KCNH2, KCNMA1, KCNMB1, KCNQ4, KCTD10, KIAA0513, KIF1B, KIF1C, KIF23, KIF24, KIF5B, KLF7, KLHL21,
KLHL23, KLHL38, KLHL4, KLHL41, KLHL42, KLHL5, KMT5A, KPNA3, KPNA4, LAMA3, LAMA4, LAMC1, LARGE1, LATS2, LBR, LDB3, LIMS2, LMOD1, LONRF2, LOXL2, LPIN1, LPP, LRCH2, LRRFIP1, LSM10,
LSM11, LTBP1, MACF1, MAEL, MAF1, MAMLD1, MANBAL, MAOB, MAP1A, MAP1B, MAP3K20, MAP7D1, MAPK1, MAPRE1, MAPT, MARCHF2, MASP1, MCAM, ME1, ME2, MEF2D, MFAP5, MFHAS1, MFN2, MGLL,
MGST3, MICAL3, MICALL1, MID1, MINDY4, MITF, MMP24, MOB2, MORF4L2, MPDZ, MPP1, MPP3, MRGPRF, MRPL10, MRPL33, MSRB1, MSRB3, MTCL1, MTCL2, MTLN, MTTP, MXI1, MXRA7, MYADM, MYEF2,
MYH11, MYL6, MYL9, MYLK, MYO1C, MYO7B, MYOCD, MYOM1, MYORG, MYT1L, MYZAP, NACC2, NADK2, NANOS1, NAV2, NCAM1, NCKAP1, NCS1, NDP, NDUFA12, NDUFA6, NDUFA8, NDUFAF2, NDUFAF4, NDUFAF5,
NDUFB10, NDUFB8, NDUFS5, NECAB1, NEXN, NIBAN1, NKAPL, NKD1, NLRX1, NNT, NOG, NPAS4, NPNT, NPTN, NQO1, NRP2, NRXN3, NT5DC3, NUTF2, OCRL, OPTC, OSBPL10, OTOGL, OXCT1, P2RX1,
P4HA3, PAK3, PALLD, PAQR8, PARM1, PARVA, PAWR, PCDHGA1, PCMT1, PCP4, PCYT1B, PDCL3, PDE1B, PDE3A, PDE4D, PDE4DIP, PDLIM3, PDLIM4, PDLIM7, PDZD4, PDZRN3, PDZRN4, PEX14, PFDN1, PFKP,
PFN1, PGAM1, PGM1, PGM5, PGPEP1L, PHF20, PHLDB2, PHYH, PIP5K1C, PIPOX, PJA2, PLA2G2C, PLA2G5, PLAAT3, PLCD4, PLEKHO1, PLIN4, PLN, PNCK, PNMA1, POPDC1, POPDC2, POPDC3, PPFIA2, PPP1CB,
PPP1R12A, PPP1R12B, PPP1R12C, PPP1R14A, PPP1R3B, PPP1R3C, PPP2R1A, PPP2R2B, PRDM6, PRELP, PRKACB, PRKAG2, PRKN, PRUNE2, PSEN2, PSKH1, PSMC3, PSMD4, PTBP2, PTCHD1, PTGER3, PTGES3L, PTGIS, PTPN21, PXDC1,
PXDN, PYGB, PYGM, RAB11FIP2, RAB23, RAB31, RAB5B, RAB9B, RABGEF1, RAD9B, RAMP1, RAP1A, RASGRP2, RASL12, RASSF3, RBBP7, RBFOX3, RBM24, RBM38, RBPMS, RBPMS2, RDH14, RDH5, REEP1, RGS2,
RHEB, RHOB, RILPL1, RNF115, RNF216, ROCK2, RPS6KL1, RPTOR, RRAS, RRP8, RSPO3, RSU1, RTF2, RTL8B, RTN4, SACK1D, SACS, SAE1, SAMD4A, SAP18, SBDS, SBSPON, SCARA3, SCHIP1, SCRG1,
SCRN1, SCUBE3, SDC2, SDK1, SEC23A, SEL1L2, SELENOM, SETD3, SGCA, SGCE, SH2D5, SH3BGR, SH3D19, SH3RF3, SIPA1L1, SLAIN2, SLC1A1, SLC24A3, SLC25A23, SLC25A4, SLC2A4, SLC35F4, SLC38A1, SLC45A1, SLC45A4,
SLC4A7, SLC8A1, SLITRK3, SLMAP, SLURP2, SMIM10L1, SMTN, SNAPC5, SNX18, SNX9, SORBS1, SORBS2, SORT1, SPARCL1, SPEG, SPEGNB, SPOP, SPRYD3, SPRYD7, SRF, SRL, ST8SIA1, STAC, STARD13, STBD1,
STK26, STK38L, STMN4, STRN3, STUM, STXBP5L, SVIL, SYNC, SYNM, SYNPO2, SYPL2, TACC1, TACR2, TAGLN, TANGO6, TBC1D1, TCEAL1, TCEAL3, TCEAL4, TEAD1, TEAD3, TENM2, TENM3, TENT5B, TES,
TEX2, TGFB1I1, TLCD4, TLN1, TMEM131L, TMEM158, TMEM252, TMEM35A, TMEM64, TMOD1, TNRC18, TNS1, TP53INP2, TP53TG5, TPCN2, TPD52L1, TPM1, TPM2, TPPP, TRIM16, TRNP1, TSLIG3A, TSPAN18, TSPAN2, TSPAN5,
TTC23, TTC7B, TUBA1A, TUBB, TUBB2A, TUBB6, TXNRD1, UBE2D2, UBE2F, UBE2M, UBE2QL1, UBE2V2, UBXN10, UGP2, UNC45A, VASP, VCL, VDAC2, VDAC3, VPS29, VPS72, VWA1, WBP4, WDR1, WFDC1,
WFDC10B, WFS1, WIPF3, WSCD2, XK, XYLT1, YBX1, ZBTB18, ZC3H12C, ZFAND3, ZFAT, ZFHX4, ZHX3, ZNF106, ZNF503, ZYX
